CNIH1 (Homo sapiens): relations recorded in curated interaction databases

CNIH1 interacts with AQP6 (IntAct/BioGRID) [PMID 32296183]; BIK (IntAct/BioGRID) [PMID 32296183]; CD53 (IntAct/BioGRID) [PMID 32296183]; CD79A (IntAct/BioGRID) [PMID 32296183]; CLDN7 (IntAct/BioGRID) [PMID 32296183]; CPLX4 (IntAct/BioGRID) [PMID 32296183]; CYB5R3 (IntAct/BioGRID) [PMID 32296183]; ERGIC3 (IntAct/BioGRID) [PMID 32296183]; EVI2B (IntAct/BioGRID) [PMID 32296183]; FAM209A (IntAct/BioGRID) [PMID 32296183]; FCER1G (BioGRID) [PMID 32296183]; FFAR2 (IntAct/BioGRID) [PMID 32296183]; GPR152 (IntAct/BioGRID) [PMID 32296183]; GPX8 (IntAct/BioGRID) [PMID 32296183]; HTR2C (IntAct/BioGRID) [PMID 32296183]; LEUTX (IntAct/BioGRID) [PMID 32296183]; LRRC59 (IntAct/BioGRID) [PMID 32296183]; MAX (BIND) [PMID 12808131]; MCEMP1 (IntAct/BioGRID) [PMID 32296183]; MFF (IntAct/BioGRID) [PMID 32296183]; MRM1 (IntAct/BioGRID) [PMID 32296183]; OPRM1 (IntAct/BioGRID) [PMID 32296183]; RIGI (BioGRID) [PMID 32513696]; RNF24 (IntAct/BioGRID) [PMID 32296183]; SHISA4 (IntAct/BioGRID) [PMID 32296183].
CNIH1 interacts with SLC10A6 (IntAct/BioGRID) [PMID 32296183]; SLC18A1 (IntAct/BioGRID) [PMID 32296183]; SLC22A23 (IntAct/BioGRID) [PMID 32296183]; SLC35C2 (IntAct/BioGRID) [PMID 32296183]; SMIM3 (IntAct/BioGRID) [PMID 32296183]; TAF1 (BIND) [PMID 12808131]; TMEM52B (IntAct/BioGRID) [PMID 32296183]; TSC1 (IntAct/BioGRID) [PMID 21653829].